Organism: Drosophila melanogaster
Source: FlyEnrichr library GO Cellular Component 2018
Set type: genes annotated to a Gene Ontology cellular component

Genes (9):
ATPsynB, ATPsynC, ATPsynCF6L, ATPsynD, ATPsynE, ATPsynF, ATPsynG, ATPsynGL, CG10731

Gene set: mitochondrial proton-transporting ATP synthase complex, coupling factor F(o) (GO:0000276)
